# BARD1 signaling events

Organism: Mus musculus
Source: NCI-Nature Pathway Interaction Database, Enrichment Map gene sets
Note: members projected from human orthologs

Genes (27):
Rbbp8 Topbp1 Rad50 Bard1 Ewsr1 Fancg Ccne1 Prkdc Xrcc5 Fanca Cstf1 Ube2d3 Xrcc6 Fancf Cdk2 Fance Fancd2 Trp53 Brca1 Mre11a Fancl Nbn Ube2l3 Fancc Rad51
Atm Pcna
